Organism: Mus musculus
Source: Alliance of Genome Resources curated wild-type expression
Aspect: anatomical structure

Genes expressed here (24):
- Krt15 (keratin 15): (TS21, RNA in situ)
- Krt6a (keratin 6A): (TS21, RNA in situ)
- Col17a1 (collagen, type XVII, alpha 1): (TS21, RNA in situ)
- Dsc3 (desmocollin 3): (TS21, RNA in situ)
- Hs3st3b1 (heparan sulfate (glucosamine) 3-O-sulfotransferase 3B1): (TS21, RNA in situ)
- Shox2 (SHOX homeobox 2): (TS21, RNA in situ)
- Igfbp2 (insulin-like growth factor binding protein 2): (TS21, RNA in situ)
- Wnt7a (WNT family member 7A): (TS21, RNA in situ)
- Gja1 (gap junction protein, alpha 1): (TS21, RNA in situ)
- Cxcl14 (C-X-C motif chemokine ligand 14): (TS21, RNA in situ)
- Prdm1 (PR domain containing 1, with ZNF domain): (TS21, RNA in situ)
- Lef1 (lymphoid enhancer binding factor 1): (TS21, RNA in situ)
- Smoc2 (SPARC related modular calcium binding 2): (TS21, RNA in situ)
- Wif1 (Wnt inhibitory factor 1): (TS21, RNA in situ)
- Krt5 (keratin 5): (TS21, RNA in situ)
- Serpinb3b (serine (or cysteine) peptidase inhibitor, clade B (ovalbumin), member 3B): (TS21, RNA in situ)
- Dlx1 (distal-less homeobox 1): (TS21, RNA in situ)
- Efna1 (ephrin A1): (TS21, RNA in situ)
- Sostdc1 (sclerostin domain containing 1): (TS21, RNA in situ)
- Mybpc1 (myosin binding protein C, slow-type): (TS21, RNA in situ)
- Gjb2 (gap junction protein, beta 2): (TS21, RNA in situ)
- Apcdd1 (adenomatosis polyposis coli down-regulated 1): (TS21, RNA in situ)
- Dlx6os1 (distal-less homeobox 6, opposite strand 1): (TS21, RNA in situ)
- Frzb (frizzled-related protein): (TS21, RNA in situ)

Structure: proximal genital tubercle of male
Identifier: EMAPA:31504
Parent terms: is a proximal genital tubercle; part of genital tubercle of male
Child terms with annotated genes: mesenchyme of proximal genital tubercle of male (10); skin of proximal genital tubercle of male (11)
